Organism: Danio rerio
Source: Gene Ontology annotations
Aspect: cellular component
Evidence codes: IBA biological aspect of ancestor; ISS sequence or structural similarity

Genes annotated directly (2):
- rab11a (RAB11a, member RAS oncogene family): is active in, IBA
- zdhhc2 (zDHHC palmitoyltransferase 2): located in, ISS

GO term: postsynaptic recycling endosome
A recycling endosome of the postsynapse. In postsynaptic terminals with dendritic spines, it is typically located at the base of a dendritic spine. It is involved in recycling of neurotransmitter receptors to the postsynaptic membrane. In some cases at least, this recycling is activated by postsynaptic signaling and so can play a role in long term potentiation.
Identifier: GO:0098837
Synonyms: postsynaptic recycling outpost
Parent terms: is a recycling endosome; is a postsynaptic endosome
Child terms with annotated genes: postsynaptic recycling endosome membrane (1)
